Disease: borderline personality disorder
Species: Rattus norvegicus
Database: Alliance of Genome Resources disease annotations
Description: A personality disorder that involves a prolonged disturbance of personality function characterized by depth and variability of moods.
Identifier: DOID:10930
Synonyms: Borderline Personality Disorders
Parent terms: is a personality disorder
Evidence codes: IEA electronic annotation

Associated genes (1):
- Tph1 (tryptophan hydroxylase 1): implicated via orthology, IEA based on TPH1 (Hsa)
